Organism: Mus musculus
Source: miEAA, NPInter mature

microRNAs (15):
- mmu-miR-218-2-3p
- mmu-miR-188-3p
- mmu-miR-183-3p
- mmu-miR-1954
- mmu-miR-350-3p
- mmu-miR-328-3p
- mmu-miR-485-3p
- mmu-miR-669d-5p
- mmu-miR-31-3p
- mmu-miR-1946a
- mmu-miR-327
- mmu-miR-1962
- mmu-miR-1960
- mmu-miR-546
- mmu-miR-511-5p

microRNA set: Pxdn
